Organism: Homo sapiens
Source: miEAA, miRPathDB GO Molecular function mature

microRNAs (1):
- hsa-miR-410-5p

microRNA set: scavenger receptor activity
